Gene set: NCI-H2023
Species: Homo sapiens
Database: Harmonizome dataset Klijn et al., Nat. Biotechnol., 2015 Cell Line Gene Expression Profiles
Description: disease: adenocarcinoma; non-small cell lung cancer (lung primary) (Cell Line Ontology, CLO_0008039)
Set type: cell line
Association: gene-cell line associations by differential expression of gene across cell lines
Measurement: gene expression by RNA-seq

High expression (495):
SRXN1, NOTCH3, NEIL3, NR3C1, MFF, PGD, EXO1, HPD, OSGIN2, AKT1S1, FTL, LITATS1, AGFG1, PTGR1, C1S, MAP3K14, DSTNP2, ATP2A2, ZNF787, FBXW5, LOC644762, GSR, HHIPL2, CEBPB, OSGIN1,
LOC654841, ME1, RNF213, TYMP, EIF3C, OPA3, NUMBL, VSIG10L, IER5L, RPL13P5, MTLN, CAMK2A, LOC100133286, SELENOI, OPN3, MAP3K14-AS1, CBR1, ASPH, CENPBD2P, TIGD6, CPM, CABYR, R3HDM1, ABCC1, LOC100294362,
BLVRB, G3BP1, C5, DNAJB4, SPSB2, LOC100129781, RAB10, AFG2A, NSUN3, BFSP1, GCLC, CPS1, NPR1, CFAP221, ABCC2, LOC90784, INTS1, USB1, ZNF319, MEIOB, RAP1GAP, AGTRAP, WDR33, KLB, CARD14,
SELENOW, JAKMIP3, SPRYD7, EIF5B, SYMPK, DHX29, LANCL1, MAP3K2, GRIN2D, NEIL2, ADAM17, SLC4A2, UGGT1, CHCHD5, SF3B4, RIF1, ADGRF3, SYT15, GALNT10, CEP20, RRS1, TLE6, GEMIN5, HDAC4, DHX34,
CTU1, ZNF281, NMNAT1, NPC1, KMO, ARRDC2, AKR1C3, TGFBR3, GRWD1, HKDC1, DNM1, TRAF2, MTREX, GCLM, SAP30L-AS1, PRPF31, ETFB, ZNF579, SLC7A5, SGPP1, FBXO21, ATP9B, CCND3, SCAF1, SCO2,
CSF1, FBXL18, GPD2, LRP8, CYP1B1, PAQR5, HDAC3, CTPS1, KCTD15, ORC1, PHPT1, HSPBP1, PRMT1, TRNP1, SLC45A4, FAM168B, B4GALNT1, TAF7, NME4, RUVBL2, PDZD8, KIFC3, ERI1, SLC35F6, PTPRJ,
TXN, UBE2S, ANAPC1, FBXO27, HJURP, ZNF746, VRK2, ZC3HAV1, SDSL, MYPOP, NQO2, IGFBP4, ZRANB3, SIK1, SFT2D3, DOCK4, SLC3A2, CA12, EIF4A3, DHX37, PLD3, LTBR, FGD6, LRP12, ENO1,
HMGXB3, TXNRD1, IMP4, DHFR2, NFKB2, PUS1, DNAJC25, TNFRSF1A, TMEM185B, KCNJ14, UTP20, CENPS, SETD9, UBE2M, SLC26A10P, TOMM40, ARL6IP6, GRAMD1A, NRDC, MTMR9, ABL1, CDC20, ADGRG6, CHML, DFFA,
PDCD5, RAB27B, SMPD4, WDR75, LMTK3, PRDX1, MEGF9, CSGALNACT1, TLR6, C8G, QNG1, ENO1-AS1, SMOX, BICRA, GOLM1, GPBP1, DELE1, UNC93B1, MAMDC4, COL4A4, LRRC37A3, RBM43, COX15, GLA, ATP2B1,
HEXIM1, LRP6, RBM45, KEAP1, CYC1, AKR1B1, SLC7A11, VTA1, PSMG3, CACNA1G, ANKRD17, UGDH, DIAPH1, G6PD, C3, CHD9, DNAJA3, MSRB1, DENND5B, MRPS12, CCDC77, NRG4, DNTTIP2, FANCC, GJD3,
CDR2L, FIZ1, APOC1, PDE4D, ZNF618, ACVR1, SLC23A1, NXPE3, C1QTNF12, PTP4A1, CENPS-CORT, THADA, TRIM28, PRPF40A, PROCR, NCLN, DUSP19, FGF2, PECR, GULP1, PLK1, SERTAD3, TFPI, TRIM47, ERF,
RPGRIP1L, STAM2, KNOP1, GNPDA1, EID3, HTATSF1P2, NDFIP1, GEM, SMYD5, LIMD1, KDELR1, NUDT6, FLJ45513, SHKBP1, LIMD1-AS1, BOP1, CNOT3, FBXO17, GPI, ZNF571-AS1, TKT, SMAD2, NAGPA, ATG16L1, GTF3C3,
SPSB1, LGR4, ABHD4, NPR3, CTSB, GLIS2, FAM20A, SLC41A2, TNKS, COL4A3, FAM114A2, TMEM245, ITGAV, MRPL41, TXNDC9, SLC7A11-AS1, GPATCH4, VDAC2, ANKRD31, EMP3, SMG1, SCN1B, MYO1E, IFT54, SNORD86,
BAG2, GPC1, CEP126, NCOA7, DNAAF5, RBM20, PLPPR3, MARVELD1, TSKU, DPY19L1, LOC100289097, CCNO, SPTBN4, PIK3C2B, NEB, SPATA32, SQSTM1, TM4SF1, LPGAT1, MTFR1, EGLN2, IGF1R, NOC2L, USP40, ZFAND2A,
CCNYL1, ALG3, LOC100506870, RTN4RL2, TNPO1, EPAS1, DPYD, THSD1, MRPS9, ORAI1, EXOSC2, PSMD11, NQO1, CTRL, MGST1, EEIG1, PSMC4, PRR12, AHCYL1, JAK1, CCDC34, SLC16A4, VWA7, CRYZ, ERMAP,
MMD, NACC2, HPS3, KRT7, KIF21A, DMAC2, ZSCAN5A, LARP1, KIF17, NAMPT, KIRREL2, MTMR11, GFER, CP, HMOX1, DDX18, TACC2, SLC18A2, SYT2, RFFL, TYW3, DNAJC1, EIF3A, RHBDL3, PMM2,
MFAP3, AVPI1, SNORC, RIT1, MAN1B1-DT, ATP2B1-AS1, ABCG2, EHBP1, HK1, ROBO1, RRP1B, RDX, KIAA0319, POP1, SHTN1, MAP1A, ID3, RAB5IF, NUCB1, MIR4745, ROCK2, LITAF, PANX2, FECH, MRTFB,
SLC6A6, SAMD11, KPTN, COPZ1, TMEM147, TGM2, TMEM106B, GTF3C2, ARHGAP35, TLR1, FKBP4, TMEM182, ZNF467, NFKBIB, ATIC, ZC2HC1A, PSMD1, CWC22, MAP2, PPRC1, CIAPIN1, AMMECR1L, CDC42EP4, RAD51L3-RFFL, PTPRS,
CNOT11, STEAP2, TEAD2, ATE1OSP, ATOH8, RHOV, DRC8, TGIF2-RAB5IF, AHCYL2, STRN4, ALDH3A2, PSMC5, NUDT19, PINX1, ZNF507, CLVS1, EID2, CMBL, PON2, MKLN1, EBPL, MT-TS2, PVR, METRN, ERCC4,
ADGRG2, IQCN, RARRES1, PTPRN, PSMD5, IFT27, OBSCN, ATAD3B, RNASEH1-DT, CENPO, GLI1, KATNAL2, TNS3, AIFM2, TRIM16L, STAT3, PTP4A2, ABCC3, ZNHIT6, RNF135

Low expression (583):
ACAT2, NPIPA1, RANBP9, LOC100129518, TBC1D7, EBP, C1orf54, HDHD3, ZNF322, TKTL1, SIRT5, MEI1, GID8, MIR616, RIBC1, FAT2, DNAH2, C6orf62, HSPH1, BTBD18, H2AC12, CAGE1, MOSPD1, JMJD7, TMEM223,
MRS2, BLOC1S5, SNORD97, TAF1L, ZKSCAN4, CDKAL1, PPIL3, EEF1E1-BLOC1S5, FBXL3, SHC4, KLHL10, SLC4A9, LOC145837, PHOSPHO2, CRY2, TBX10, FAM219B, GORASP2, TRPT1, COA5, PARGP1, SDHAP1, SNORA29, S100A1, MRPL48,
LDLRAD1, DLEC1, ZKSCAN8P1, PDCL3P4, CYP3A7, STK11, MMUT, FAM3A, ZNF184, GRID2IP, ZBTB3, MIR4742, PTPN7, STX5, BSX, TXNDC16, MIR630, OBI1, CCNG2, TRAPPC2, PTPRCAP, FAHD2A, UCHL3, ZSCAN26, AKR7A3,
RPEL1, GAL3ST3, SH3BP2, COMMD6, ALG13, RASGRF1, HNRNPA1P10, SPATA6L, PIBF1, CCT6A2P, ZNF774, DTNBP1, CRSP8P, SNORA13, ANKRD36B, HDAC5, PDK1, ZSCAN9, TRIM72, ROCK1P1, ZNF714, DHRS1, FAM8A1, TMEM232, ARVCF,
ANKRA2, TIGD3, H2AC15, FOXO3, PET100, CCNB1IP1, FEM1C, DEPP1, SMARCA4, ABT1, NCKAP1L, LOC100507437, SCARNA17, DIS3, MIR423, KDM1B, TPMT, TMEM243, ACTA1, LOC100506679, CIMIP7, RBM26-AS1, GRAMD2A, HK2, TRIM39,
LOC100133315, MCUR1, ACTR1B, PP2D1, LSM14B, SNORD14B, ZNF655, SCARF1, STAG3L4, PCDHB9, UBE2B, IRAG1, TEF, TTC19, CRBN, ZNF33B, GTPBP1, MORF4L2-AS1, WEE1, TCFL5, UBE2D2, CD99P1, SNORA69, ZNF2, GUSB,
MZT1, LOC100287837, RNASEH2C, LOC283588, GRK6, MTRNR2L1, MIR1227, PSMA3-AS1, PSTPIP1, HECA, LRRC45, PDE6B, TMEM191A, SCARNA9, GSDMA, RGL2, LCK, LOC441242, SRP54, NOL7, ZNF354A, MPC1, SNORD18A, AAMDC, POLG,
EOLA1, PRO0611, CREBRF, MPND, RAB6A, VIPR1, PCCA, HFE, RENBP, DEK, POLB, LYSMD4, ZNF564, CCDC171, COG5, N4BP2L2-IT2, FOSB, DYNLT4, ZNF75D, ARFGAP2, DNAJC4, RASA4B, TMEM88, ZFYVE21, STAP2,
MIR3656, MOAP1, CSK, RAPGEF5, TAB3, LDHAL6A, TSTD1, KLHDC9, CENPQ, PCDHB10, ZNF554, FARS2, TBC1D2B, TJP2, SNRNP48, EEF1E1, SNORA41, ABCB7, KMT5B, MIR4709, C22orf39, TXNIP, ZDHHC21, APOM, SEPTIN8,
ZNF763, NDUFA2, POLR2G, HNRNPUL2, SSR1, NATD1, SPTLC2, SDHAP2, ZNF561-AS1, ATXN3, TTLL5, LOC100093631, ZSCAN16, FAM3C, RASA4, ECT2L, CASP3, CMA1, MIR4691, VMAC, E2F3, CLDN20, ANKRD36, HSH2D, DDB1,
ZNF431, CIRBP, LYRM4, LOC493754, REPS2, PPP1R10, ACYP1, LOC100129216, ZSCAN12, ZNF138, CETN2, APBB3, TINF2, NPC2, CFAP96, CHN2, MIR4800, EFL1, RIOK1, PLEKHJ1, PI4K2B, OSBPL2, PRP4K, RNA28S5, ZMYND8,
BPHL, FBXO3, TRAPPC4, MTMR14, KCNIP4, NHSL1-AS1, IZUMO4, LIPT2, TRIM22, GTF2H2C, MIR4639, SLU7, MACROD1, APOBEC2, MKRN2OS, SNORD95, STARD4-AS1, HMGN4, CDYL, INE1, SF3B1, NEURL1, ADCY10P1, ADCY4, OSGEP,
LIMK2, DCAF4, RPL10, IL16, RNF113A, FMR1, PAAF1, SNURF, SMYD3, MIR4271, TNRC6C, CNOT6, CACNA1C, MEF2A, STAG3L2, NDFIP2, CIDEB, SLC24A1, RABGGTA, H4C5, HNRNPUL2-BSCL2, TRAPPC6B, GK, MYLIP, NT5C1B,
GUSBP2, NARF, TCEAL3, C2orf68, SNRPN, AKR7L, FNIP1, GRIN2C, MTRNR2L8, LINC03124, GTPBP2, ZNF439, BLOC1S5-TXNDC5, NUDT22, SNHG32, LOXL3, GAL3ST4, LOC285819, YWHAH-AS1, STARD4, FBXO33, ZNF197, DCAF11, GPM6B, TBX21,
UPRT, TP73, FOXO4, MAP2K1, WDR25, CLN5, RPS6, FMR1-AS1, PRPF39, ACER2, ANKRD13D, EIF1AX, AIP, PPP2R3B, FOXRED1, ZNF625-ZNF20, MIR4658, ZNF433, RAB11A, GMNN, AKAP17A, MIR548D1, PPP1R27, BNIP2, SLC25A42,
STX17-AS1, MAK, TXNDC5, ZNF22-AS1, STAG2, INAFM2, MGC15705, MIS12, FLJ13224, PAIP2, POLR2J3, LOC124685, KDM4B, NSG1, CRYBB2P1, LOC401052, SCD5, DYNLT3, UBTD2, MYBPC3, TMEM134, KLHL3, EIF2AK3, TRNAU1AP, MAP2K5,
ARHGAP4, LRRC34, GPR62, ISCA2, SLC26A5, INPP4A, IGHMBP2, H4C3, PIK3C2A, ZNF493, CCZ1, SLC25A14, SNX25, GTF2IRD1P1, ANKRD36C, CCDC66, MINDY3, GFM2, PNPLA8, ANKHD1, BMP6, ZNF563, SCAPER, H2BC13, GSKIP,
CCDC112, ZCWPW2, ZNF708, CCNG1, DMTF1, LAMP2, ANKHD1-EIF4EBP3, ALDH6A1, FAM156A, ZNF833P, ZNF85, BMP4, JMJD7-PLA2G4B, LOC100289495, MPI, ANKRD65, SUSD6, GPR137B, RHCE, FAM76A, THUMPD3-AS1, SERPINF1, PDE5A, GMDS, FBXO38,
AKT1, ZFAT-AS1, PNCK, BOLA2B, SLC25A46, TLDC2, ENTPD3-AS1, LOC100506321, RBM4B, GANC, SNORD94, ZKSCAN8, TNFRSF14, ZNRD2-DT, ABRACL, ACSL1, CACNA1A, ABCD4, RASA2, YPEL1, ARHGEF17, POLR2J2, PELI3, GUCD1, RAB5A,
UPK3BL1, IRAK1BP1, OTUD5, IVD, MBOAT1, TRMT2B, ZNF443, SNORD51, GGACT, MIR4712, COLEC11, CTNNBIP1, C6orf47, PIK3IP1, OLA1, BCLAF3, PLAG1, MX2, PLXNA3, DNASE1L1, BORA, PLEKHF2, LOC285074, C2orf69, BTN2A1,
AP3S2, ZSWIM3, PSME1, MOB4, PGM2, VILL, CNOT6L, NTN1, TPRN, SYCE2, TMEM150C, CBY1, B3GAT2, LOC100506730, EML5, ZFP62, MECR, USP6, PABPC1L, CXXC5, TMC2, TMEM151B, MARCHF9, BMF, UBL7-DT,
IQGAP2, ATP6AP1, SNORA62, EGR2, CLK1, SNORA3B, ZNF20, GALT, TBC1D10C, CLHC1, MICAL2, SUPT3H, NKAPP1, RALGAPA1, STAR, MALAT1, SNORA23, ALG1L2, PEX7, PPP2R5B, PPM1A, KIF26B, APOBEC3C, ATG13, EOLA2,
SNORD6, SEMA4A, EVA1B, NOX1, ZNF791, ING1, SLC30A9, SRP14, ZNF248, ZNF92, GNG3, LOC148709, MIR3654, LINC00630, ATF3, NUDT8, MTM1, OFD1, SCARNA27, FAM185A, TTC39B, DUSP10, SOS2, ATG4C, CYB5D2,
SNORA70, ZSCAN2, RPLP0P2, SMG1P7, HIC1, C2orf92, DEF6, ZNF674
